ZNF599 (zinc finger protein 599)
Homo sapiens, ChEA3 tissue library, hematopoietic

Content: genes co-expressed with the factor in samples of this tissue

Co-expressed genes (300):
CA5A, VSTM4, NANOG, TLCD2, GTF2IP7, GEMIN6, PDE4C, ADGRG2, TSPAN10, SLC35E3, AC111200.2, MOBP, HAMP, GHR, ADAMTS4, ZNF843, PRR19, ZNF382, SH2D3A, GGT6, MOGAT3, CNDP1, KCTD19, FBLIM1, CHST6,
HSD11B1L, SSTR2, ZBTB8B, ZNF554, RIMS2, CA14, FITM2, SLC1A6, IFT22, HAP1, PROSER3, FUT2, TCF23, PRKN, PLPP2, TACC2, NPFFR1, FARP1, RP11-382D8.5, TSLIG3C, ADAM29, SCN3B, FER1L4, ANKS4B, MYO15A,
PRELP, PIGR, AL360294.1, PCDHB9, SLC28A2, RBM22P2, PCDHA9, BRIP1, RP11-124D2.7, SLC25A16, HMGB1P39, CTC-281F24.3, RP11-307A17.2, STMND1, A1BG, C3orf70, SCIN, SLC29A4, CCL16, CFAP74, ZNF99, RP11-111M22.2, SVOP, ZNF483, RAB36,
GALR1, AC092933.4, ZNF793, TMEM130, KCNH6, ACOXL, SULT2A1, PCDHB1, AS3MT, PCDHA10, TNIP3, FAM153B, DACT3, CCDC122, AL365202.1, USHBP1, FBXO27, EIF3EP2, RP5-961K14.2, RP11-286N22.8, ITIH5, FBXO48, AP4S1, BICDL1, CA6,
KIR3DX1, DENND2A, GLB1L3, PDCD6IPP2, IZUMO2, SYNPO2L, P2RX5-TAX1BP3, AC073065.3, SLC6A14, MPLKIP, ARMC9, DOCK8-AS1, DRAXIN, TMEM134, PTRH1, MYH7B, CTRC, SAMD5, BMPR1A, MGAT4C, AC016712.1, TYRO3, ARHGEF4, PCDHB11, ZNF774,
DNAL1, WDR31, SLC7A14, LARGE1, CLCN2, BCAM, YWHAQP5, CEACAM22P, MANSC1, CYP1A2, KB-1980E6.2, PKD1L2, ZNF713, RP11-566K19.12, NOTCH4, PAK3, CLDN4, MOCS3, ZIM3, LRRC2, CPT1C, ZNF383, ARPIN, CYP3A43, CFAP221,
TIGD1, DENND2C, SLC52A1, MARVELD3, DISP2, SYP, RP11-1348G14.1, ZNF556, MRPS17P1, ZFP14, C5AR2, SNX29P2, PRSS27, OPRD1, ONECUT3, IQANK1, PLA2G4C, RP11-597G23.1, CDKL5, MAS1, CNN1, GPR83, LGI1, PPP1R13L, SPIRE2,
OTUD6A, LRRC74BNL, AP002962.1, LRRC56, PDP2, TMEM236, EML1, SLC51A, HES2, HCAR1, ZBTB8A, GJC1, ZNF519, C2orf80, RP11-586D19.1, LINC03042, GTF2IRD1, DMKN, ATP6V0D2, CYP2B6, RERG, TMEM52B, OPA3, SCRG1, GTF2IRD2,
SPRED3, TNNT2, ACADL, TRIM73, LRRC36, ZNF385C, PYGM, RILPL1, RP11-310N16.1, IYD, LRP2BP, PSPN, AL354828.2, SYTL2, DAPK2, ATCAY, WNT9B, HMCN2, ZDHHC24, SLC36A3, CIMIP5, L2HGDH, LIPG, ZNF37BP, RP1-34L19.1,
SLC30A4, AC009967.3, LRRC74B, PRR27, CYP4F8, C4BPB, C9orf85, ELOCP33, SLC16A10, ARHGDIG, ABCA8, ZNF674, AC008132.13, TERB1, MDS2, Z97634.3, RNF207, KLC3, NOS2P3, AC005281.1, ISLR2, GIPR, C2orf92, CASP14, SLC46A1,
SV2B, GREB1, AL645728.1, CHST5, ABCB5, SPATA6L, FAM221A, CYP2B7P, ACBD7, ZNF283, ZNF969P, KIF6, CCR4, EFCAB12, HSPA4L, MAEL, ASGR1, AC110926.4, RHBG, POU5F2, CTB-134H23.3, GFOD2, RBFOX3, LGSN, FFAR2,
SLC19A4P, CCDC27, CTD-2554C21.2, TINAGL1, RP11-484L7.1, NPHP1, BSND, AL049794.1, FAM9C, APBA3, PLXNA3, BEND2, FRMPD1, SLC47A1, SLC24A2, FAM124A, PTK6, TRABD2A, RP11-153I24.5, KCNE4, SLC1A2, PGBD5, AL354828.1, AP006285.1, AP006285.2
